Gene list: aroclor 1248
Species: Homo sapiens
Database: Harmonizome dataset CTD Gene-Chemical Interactions
Link: http://ctdbase.org/detail.go?type=chem&acc=C028617
Set type: chemical
Association: gene-chemical associations by manual literature curation
Measurement: association by literature curation

Genes (10):
TH, BAX, AR, CASP3, SLC6A3, GAD2, PRKCA, PLD1, GAD1, BCL2
